Structure: ABprapaapp
Species: Caenorhabditis elegans
Database: WormBase anatomy annotations
Description: embryonic cell
Identifier: WBbt:0006379
Parent terms: is a embryonic cell

Genes expressed here (7):
- myrf-2 (Myelin regulatory factor homolog 2, N-terminal): WBPaper00040986
- ten-1 (EGF-like domain-containing protein;Teneurin-1;Tox-GHH domain-containing protein): WBPaper00025239
- die-1 (C2H2-type domain-containing protein): WBPaper00040986
- egl-18 (Putative transcription factor egl-18): WBPaper00004833
- hcp-3 (Histone H3-like centromeric protein hcp-3): uncertain, WBPaper00005281
- elt-6 (Transcription factor elt-6): WBPaper00004833
- zip-8 (bZIP transcription factor 8): WBPaper00040986
